inositol hexakisphosphate 5-kinase activity
Sus scrofa, Gene Ontology annotations

Catalysis of the reaction: 1D-myo-inositol hexakisphosphate + ATP = 5-diphospho-1D-myo-inositol 1,2,3,4,6-pentakisphosphate + ADP.

Identifier: GO:0000832
Synonyms: ATP:1D-myo-inositol-hexakisphosphate 5-phosphotransferase activity
Parent terms: is a inositol hexakisphosphate kinase activity
Aspect: molecular function
Evidence codes: IEA electronic annotation

Genes annotated directly (1):
- IP6K2 (inositol hexakisphosphate kinase 2): enables, IEA
